TFAP2D (human)
Homo sapiens, Enrichr library TRANSFAC and JASPAR PWMs

Set type: genes with a predicted binding motif of a transcription factor near the promoter
Resource: http://jaspar.genereg.net/html/DOWNLOAD/

Genes (1324):
USP16, DGKE, MCM9, CD48, SPINDOC, ZNF493, TLK1, VAV1, AP1S3, VPS4A, TRIM66, SPMIP6, C12orf71, CDC50A, SCIMP, VSIG10, CD320, ZBTB17, ST6GALNAC1, APOBEC3F, LGALS8, PAK6, FAM53A, MRPL47, COX7B2,
LRRC2, GLYCTK, TMEM141, KRT25, PABIR3, SH3GLB2, CORO2B, PRRX2, URM1, EIF3CL, CLASRP, ECHDC3, CCDC110, BPY2B, MPND, MATK, PRC1, MYO1C, JMJD6, PPARGC1B, DHX9, CT47A7, RASSF2, RAD1, ZSCAN1,
PRR5, ERCC2, AMPD3, RAD51C, BAX, CT47A1, NTHL1, IL11, MCM8, MYORG, CBS, ATP8B3, CALCOCO2, MAD2L1BP, STRA6, RSL1D1, LYG1, SIRT6, SNRNP35, TMEM42, TLE6, CEP83, DCAF4L2, SYNJ2BP-COX16, HS6ST2,
NCR1, TICAM1, YIF1B, TMEM130, NMRAL1, APC2, SCGB1A1, SH2B1, PEX39, OAZ2, SEPTIN14, SEPHS2, CIB2, TEKT2, RAN, RER1, TCFL5, MTRNR2L4, TRIML2, RPS12, LHFPL7, C16orf54, GSPT1, CACTIN, ARL2,
TESMIN, BCAS4, AFM, PHF13, A1CF, NAXE, RPS27, LINGO3, TRMT2B, ZNF668, JMJD7, KIF21A, CSF2RA, BCL2L13, PSMB11, CSTB, HBZ, SPICE1, TENM1, LMAN2L, RTF2, FGF1, FERMT1, THUMPD2, ZNF417,
UBXN11, GLB1L2, CT47A4, PTH1R, CYS1, AKR1B10, ENOX1, RAB21, RNF14, GAS2, CCDC18, RNF4, CT47A2, CENPS, ZSCAN10, H3-5, SLX4, DDX27, SRD5A3, CLEC7A, UFC1, LTB, ERP27, SLC25A16, CERS3,
LY96, BAZ1B, SCP2D1, FCER2, LDHD, CAPN3, UTRN, ZMAT3, TDP2, KMT5A, IL4, NLRP2, FMO5, SCHIP1, NAPSA, GHDC, CAPNS1, PXMP2, CARD14, GPATCH8, BICRA, KRTAP9-2, TSPAN10, CAND2, CT47A10,
TBC1D12, FAM193B, SLC22A23, PLP2, ZNF726, MGC87042, TIMP1, CD300A, PSMC1, ATP5F1B, RDH13, TMCO2, ZNF138, RSPO4, D2HGDH, SDS, CFC1, TRPM7, SUB1, TRPV4, UBE2D4, APOBEC3G, SLC35F5, NCCRP1, TMX3,
RIMKLA, PXN, MPC1, OSER1, KLHL5, MYO7B, ATL3, SRL, LPAR6, ZNF527, AHCYL1, CABP1, PLA2G4C, MAP1LC3C, RBM6, TIMM50, PTPRA, ADGRL3, UQCC5, NDUFA1, YPEL1, ATP11B, CT47A5, STPG1, DHX34,
HAUS4, AVPI1, RPL9, RGS11, MTCL2, EID2, EPB42, NOL3, LIFR, ADCY6, SENP5, DOT1L, BCS1L, SLC2A14, MAMSTR, GJD3, KRTAP5-3, CHMP4A, TASL, PIP5K1A, ADAMTSL4, JCHAIN, TUBA3D, FXR2, IL12RB1,
ACOT6, DCXR, ZNF341, FOSB, BSPH1, TRADD, HEXB, TRIM39, PARVB, HID1, PRSS27, FBXL18, SMPD3, NWD1, ITSN2, LOC100506144, PPT1, UTP14C, COX4I1, ZMAT1, MTFR1, RASGRP3, ARIH1, MOGS, GEMIN2,
H6PD, PRSS57, ZNF257, PIP, IQGAP1, MAPRE3, TAL2, PDSS1, ESR2, AIP, KASH5, SPC24, TYW5, SPNS3, SLC9A1, TRIP11, EPG5, STRADA, CPA2, AGRN, GDA, TRPV1, SYCP2, RETREG3, TM4SF19,
TFE3, STEAP1, ZNF813, ZBED2, CCT8L2, POLR2B, COG7, CD3G, COX7A1, MGARP, ZNF77, ACYP2, FAM9A, MGAT4A, HMG20B, RBM25, ZMYND19, LRRC10B, SUPT5H, FBXW12, CD300LF, C19orf53, CCDC117, CT47A11, ZNF682,
LOC728392, EIF3C, SNF8, SPAG5, C7orf57, SYCE2, C11orf16, SLC25A43, ALPK2, SNHG32, DDAH1, ZNF205, DIS3L, ABCG1, BBOF1, GPX4, BEST4, C2orf68, ENPEP, ACY1, PPIL3, SEC14L1, PADI2, PGBD1, BRWD1,
DCST2, UTS2, NLRP12, TPD52, GLTPD2, ANKRD35, COX8A, CPB2, R3HCC1L, FAM8A1, KCNRG, EFCAB9, NOSTRIN, ZNF414, STAT5A, RAP1A, XG, TRAF3IP2, DPY19L4, NRM, DCAF10, CRYBB3, IDE, FAM180A, ECH1,
MARCHF10, TMEM184B, SLC25A41, WIPI2, MAPRE1, CAT, SYNJ1, LSP1, PSME4, IGLL1, P3H2, FLYWCH1, TRIAP1, AQP8, PPP1R15A, UQCRC1, HIRA, NKTR, PLEC, TAF5, SUZ12, LRRC57, TMIGD2, CAMLG, ITGA10,
ZNF776, PARP11, SMC1A, CPN1, ITLN2, KLK3, KLHL41, GOLGA3, F12, TRAF3IP3, LOC390940, PFDN1, MFSD6L, CCDC106, IRAK4, USP12, PRRC2A, PDE6G, SNAPC5, C15orf61, BPY2C, STK16, BNIP1, BST1, ATAD5,
NPS, RTN3, MTIF2, JOSD1, ADCY10, UQCC1, LCN8, BCL7A, RPL7L1, COG8, TMC5, ZNF768, ZCCHC4, HSCB, XYLB, TOR1B, AZU1, PYCR3, LAGE3, SYN3, BCL7B, CIDEC, GDPD2, KLK7, CLPSL2,
JSRP1, MTO1, GPR160, RINL, IPO9, SLC4A4, HERC4, CENPQ, DVL3, ICMT, NOSIP, MYG1, GAS7, ZDHHC13, QRICH2, CISD2, MTF1, GAST, PDCL2, BIN2, HIPK1, DENND1C, GFUS, GCNT1, TSSK3,
PLIN3, UBE2H, RWDD2B, ZNF761, KNOP1, MGST1, SAG, MSTO1, STAP2, PDLIM3, PCED1B, EIF4G1, RAX2, LINC02870, TMEM170A, WDR44, LUC7L3, MTHFD1, PRR19, HNF4A, DEFB4A, NPEPPS, CLPB, RTBDN, USP4,
CT47A3, GRINA, AHCTF1, TNFRSF13C, DXO, ABHD4, TARM1, IRAK2, HSD17B3, PHETA1, SNRNP40, GGACT, TUBB4A, TK1, TEAD4, PHLDB3, POLR2D, CYB561A3, CAST, NEXN, HCAR1, TMEM44, C3AR1, TPCN2, GCNA,
ANXA6, CFHR5, LOC728460, BAK1, BMERB1, BIVM-ERCC5, SYTL2, UNKL, SDF2L1, CTCF, LDLR, VCF1, PSMA6, MUC6, DPF1, EFEMP2, ZBTB12, ZBTB6, RRN3, INTS4, MMP11, TMEM219, AP3B1, MAD1L1, NLRP9,
SRSF3, SMTNL1, CT47A6, ARAP2, LDHC, THUMPD1, ATP5MJ, CASTOR3P, CYB5R3, PRAMEF19, JMJD7-PLA2G4B, RTN4IP1, NMNAT1, ASPDH, IFT22, DMKN, SIMC1, NACA, CFC1B, FITM2, NAXD, CCL17, FUT2, BBX, CCAR1,
CD160, RPL38, DOCK6, GLOD4, GNA11, KLRG2, NHSL3, EIF2AK1, RENBP, IST1, B3GAT3, LZIC, PRTN3, ST3GAL2, FGD4, TNPO2, ATP6V1F, LOC100287482, PLEKHJ1, USP39, C6orf132, TUBA3E, TARS2, DDX39B, KLF2,
ECE2, EXTL3, LARS1, ACER2, CCDC198, SMAP2, AHCYL2, SGSH, TKTL2, ZNF845, C2, B4GALT3, DLGAP1, SLC28A3, FBL, GSG1, HAUS1, LOXL2, AACS, SLC23A2, ATP6V0A1, UBR5, B3GNT9, ELAC2, BORCS6,
SET, MED15, PVR, APPBP2, LINC01600, RPL23, ZFAT, PHYH, DMRTC1, INSL5, XIAP, MAPK15, AIMP2, MED18, TM4SF1, RO60, ALKBH5, ARL10, ATP6V0A4, GTF3C4, FGR, C12orf42, TOM1, PSKH1, MRPL20,
AKIRIN2, INPP4A, SMAGP, BRF2, NOXRED1, ALPG, CTHRC1, SIPA1L1, LCE3D, LRRC43, B3GNT2, SLC9C1, FYTTD1, MS4A7, ABL2, C1orf162, MMAA, S1PR2, CFAP144, CRB3, LIMA1, KRT18, PLEKHM1, LRP4, AOPEP,
SLC26A1, RSAD1, GPKOW, KRT24, GOT2, ADGRG1, APOC4, HAVCR2, RIMS1, SMOX, CHID1, ARHGAP11A, CCL15, ODF2, KHDC4, GMPR, TBL2, CCDC121, CLDN2, PABPN1, WBP2, LDLRAD1, MORN3, RNF121, SH2D3A,
CDH23, DHRS9, SYNPO2L, RTEL1, ZNF611, DRC12, DEDD, GPATCH1, RNF166, SCN3B, VPS25, FZR1, MRPL15, ACOX1, NFATC2, ZNF585B, SETX, ZNF707, RPL8, PPARG, RNF213, ATXN3, POLR2J, SMARCAL1, FUBP1,
KRABD2, CBX1, EMC6, PLA2G4B, DUSP21, NUDCD1, CELF5, ACKR4, NDUFA10, HUNK, PEAR1, ARL8A, HOMER2, DALRD3, CCDC170, LYSMD4, MDH2, UBA2, ATP8A2, CGAS, HPRT1, VKORC1L1, YY1AP1, EFHC1, CD52,
CORO7-PAM16, FOLR3, FARSA, ZNF627, LOC375190, KRTAP5-1, CD3D, OGDH, EGFLAM, DRP2, TRPM1, PRDM2, PIDD1, OTOF, SLC6A3, RPL13, NDUFAB1, GALNT8, HGSNAT, GAPDHS, WDR70, SAE1, B3GNT8, PRKAR1B, DENND2A,
FPR2, PSMA8, LOC100329135, TOP3B, TRARG1, APOL6, RCCD1, DRC4, CMTM6, LSM5, ZC3HAV1L, CENPS-CORT, SETD9, RTN2, XIRP1, COG1, CTPS1, ARHGEF15, UBXN1, INHBC, DAZAP2, CDK5R1, IDH1, ACER1, HAPLN2,
TSLIG3C, SLC52A1, LEO1, HIPK4, SSR2, ZNF57, WDR13, NDUFAF1, DMRTC1B, TRIB3, VPS33A, PRAMEF20, MOK, PRPF8, VPS26A, ZNF778, PIK3IP1, TMEM205, BANP, GIP, SLC25A20, RGS20, MAS1, BIK, BEX3,
SDHC, BLOC1S3, RPS25, GJB6, AFAP1L1, ZNF407, HERPUD1, CSNK1G3, ADAM17, PNMA5, POLA2, FRMD8, SRP19, MPDU1, TATDN2, TAF7L, PLA2G1B, CORO7, FGFR1, RUNDC3A, PRR13, FBLIM1, CEP164, SACK1A, ZBTB3,
ATP6V1E1, GCH1, CBFA2T2, FAM186A, LRFN4, ERP29, APRG1, RNF125, SLC25A30, RFX5, GARIN5B, CARHSP1, TMEM213, MED11, CEP57L1, LIN7B, EHHADH, PARVG, SRP14, PPIH, CT47A9, TMC7, ZNF579, SSC4D, DLAT,
SNRPA, NSA2, EVPL, FOXJ2, UQCC2, FTCD, ZBTB40, RALGDS, DHX33, LAIR1, PADI3, DPH7, CNTLN, DMRTB1, VPS11, PDP2, ASGR1, TMEM126A, WAS, RBL1, RPAIN, TMEM134, HRH2, CDK7, ATG4C,
ANKLE2, AKR1A1, RPS6KA1, TNIP2, GABPB2, DNM1L, CCDC30, DDX1, ART1, PCNA, RBX1, ZDHHC9, CNR1, ZNF705A, DOHH, ZNF468, RAD23A, SPHK2, METTL9, HNRNPA1L2, PRRG4, L3MBTL2, ADAMTS13, BBC3, SORD,
PRAMEF18, ATE1, NUP98, CFAP74, C17orf78, C19orf33, SLC49A3, ZNF329, TOMM34, SGSM3, LOC647310, UQCRHL, BTBD18, POLR3K, NYX, FNBP4, OCEL1, PDPR, MRPL37, CYTH4, MAPK14, PKN3, SENP6, RWDD3, PPP2R3B,
SNRPE, TDG, FBXW2, DNAJC11, SPMIP10, TBX6, RPL5, STX19, GPATCH2L, ARMS2, SDC3, PXMP4, EZR, AFAP1, HNMT, ALKBH7, C1GALT1C1, TPPP2, RPS14, CD14, SEC14L3, RPS7, BCOR, EHD2, NDUFAF3,
LSM11, BORA, GJC1, MDFIC, ZNF606, MRPL30, LRTM3, RPL18A, RAI1, AMBRA1, PPIP5K1, UCN, TMEM234, AIF1L, TNFRSF17, NIBAN3, TMEM102, PHB1, GNLY, HSBP1L1, TBL3, ZCCHC8, TOMM20, ARF1, GTF2IRD1,
DERL3, TMEM94, GPR84, KCNIP3, PQBP1, LTN1, TRIM27, FAM209A, PLEKHG4, CACHD1, ITGAL, GIMAP8, SPATA24, ESRRB, TIMM22, NIF3L1, SSTR5, BDH1, MAK16, BCORL1, PRODH2, C22orf23, YDJC, LRP5L, SIRAL2,
FCHO1, S100A11, UBXN7, ABCG2, GNA15, HINT2, PIK3C2B, KCNA2, PODNL1, KCNE1, APOL2, MYO9A, RNF8, MRPL4, CTRB1, WDR4, SELPLG, AVP, RAB8A, OGA, RNF26, ANK2, MIIP, CD244, ZNF789,
ZSCAN4, EIF4H, ALOX15, ZNF568, CIMIP2B, S100A6, ENTPD6, ZNF786, ZNF441, B3GALT6, KRTAP5-8, EXOSC4, NLRP11, PRR14L, COQ6, IL31RA, SERF2, SPOUT1, BIRC6, RBFOX2, VSTM1, NME9, THEMIS2, MICALL1, TAC3,
TREH, MRPS14, SLC66A3, SPAG9, CT47A8, FLNA, KCTD11, SGTB, TRIM47, SPATC1L, UBB, THRAP3, AURKAIP1, C11orf86, NRSN2, PABIR2, HMOX2, POLR2J2, CSF3, ZNF587, NOS1AP, LAMA1, SYT3, NVL, NOX4,
PAGE1, GCM1, SNX10, TTYH3, GUCY2D, CDC42, HNRNPF, ANXA7, FUT5, COL14A1, ZNF91, GIT2, RBM5, GAK, LCOR, FIGNL1, CCDC89, NXNL1, VMO1, ZBED4, MANBA, CDK15, DPP8, IPO5, PEX12,
SLC35F6, ASB6, UCK1, SEC61G, ZNF814, PRPH2, C20orf96, ATIC, ENTPD5, NSG2, ZNF146, POLDIP3, PAK3, NUDC, IFT52, HIGD1B, SNAPIN, C20orf144, TLX2, GNL2, ELSPBP1, PMS2, CLPX, BPY2, TMEM201,
ST6GAL1, NIPA1, FZD9, CCDC9, SLC33A1, FGD2, AUH, TUBA8, KRTAP2-1, NT5DC2, SMAP1, SNX21, NIPAL3, GRIPAP1, CLPTM1, SEMA4B, INTS3, NFE2, DDHD2, INSL3, EEF1AKMT2, ADAMTSL5, NARF, ELOF1, RNF181,
ARG2, SPACA4, DEFB121, POLR2J3, CLCN7, C11orf87, RLN1, KANK3, PGPEP1L, NFATC2IP, WNT1, THAP3, DOCK5, PNN, CTU1, TAB1, SUMF1, NOA1, PRDM10, FLCN, GIPC3, RHBDF2, SH2B2, CTNND1, XKR7,
TMPRSS2, ARPP19, HMBS, FAM217B, CCT3, TESK2, CEP85, CFD, FGL2, AKAP19, NCBP3, BRIP1, MCAT, SEPTIN1, NUDCD2, HVCN1, ADGRE5, PRODH, ZMYND10, CCDC33, ZNRF2, NFIA, MTRF1, WDR45, NUP155,
CDKL3, TTLL1, PLA2G15, HNRNPA0, DBNDD2, ABCC10, ACTR5, UPF2, SPSB1, NR1D1, DHX8, TIPRL, XRCC1, KEAP1, CFAP96, ATP5MGL, AP3D1, SLC19A3, CFAP20, MST1R, SPRYD4, FAM193A, NSD3, RIPOR2, FAM124B,
MPV17L2, LAT2, BCAR1, ATP6V0A2, FRAT1, EXOC7, SAR1B, ZC3H14, EDDM3B, COMMD7, NR1H3, MYADML2, ETAA1, GLMP, FAHD2A, SYNJ2BP, BNIP3, NOS1, CUL5, ZNF383, PEA15, SCGB1D1, IGFBP2, FAM234A, WDR47,
RHOV, CASP3, ERVV-2, FLT4, MOGAT3, ACOT1, CSNK1E, NPLOC4, U2AF2, FBXO43, FOXD2, PLEKHH1, SELE, KISS1R, TJAP1, RHOBTB2, PNRC2, ZNF610, UCKL1, RIOX2, ZFHX2, GSPT2, CTSW, PGAP2, IGFBP7,
FGL1, UFSP2, IKZF3, MAN1B1, JAG1, C20orf203, ART5, MBLAC1, CCDC32, CT47B1, RPH3A, DNAI2, PLSCR2, WNT8A, SAMHD1, SPTLC1, GPR6, SHB, PPP1R27, NUP85, FSD1, RILPL2, DAGLA, ZFYVE16
